Intracranial hemorrhage (injury)
Homo sapiens, Enrichr library PheWeb 2019

Set type: genes mapped to variants associated with a trait
Resource: http://pheweb.sph.umich.edu/

Genes (12):
- PCDH15 (protocadherin related 15)
- CRB2 (crumbs cell polarity complex component 2)
- EPHX1 (epoxide hydrolase 1)
- PTPN3 (protein tyrosine phosphatase non-receptor type 3)
- KLHL6 (kelch like family member 6)
- BBS5 (Bardet-Biedl syndrome 5)
- TCEAL6 (transcription elongation factor A like 6)
- GRID1 (glutamate ionotropic receptor delta type subunit 1)
- SNAP47 (synaptosome associated protein 47)
- NEDD1 (NEDD1 gamma-tubulin ring complex targeting factor)
- NEDD4L (NEDD4 like E3 ubiquitin protein ligase)
- GALR1 (galanin receptor 1)
